cellular component organization
Candida tropicalis MYA-3404, Gene Ontology annotations

A process that results in the assembly, arrangement of constituent parts, or disassembly of a cellular component.

Identifier: GO:0016043
Synonyms: cell organisation; cellular component organisation at cellular level; cellular component organisation in other organism; cellular component organization at cellular level; cellular component organization in other organism
Parent terms: is a cellular component organization or biogenesis
Child terms with annotated genes: chromatin organization (41); organelle organization (151); endomembrane system organization (14); cellular component disassembly (7); cellular component assembly (87); microtubule organizing center organization (4); regulation of cellular component size (12); protein-containing complex organization (58); actin cortical patch organization (1); external encapsulating structure organization (115); membrane organization (36); supramolecular fiber organization (11)
Aspect: biological process
Further genes annotated only to more specific terms: 344
Evidence codes: IEA electronic annotation

Genes annotated directly (2):
- BNI1 (formin): acts upstream of or within, IEA
- BNR1 (Bnr1p): acts upstream of or within, IEA
